Organism: Rattus norvegicus
Source: miEAA, GO Annotations indirect mature

microRNAs (4):
- rno-miR-218a-5p
- rno-miR-223-3p
- rno-miR-290
- rno-miR-409a-3p

microRNA set: dendrite self-avoidance (GO:0070593)
